# H3K4me1_CH12.LX_mm9_4 (part 2 of 3)

Organism: Mus musculus (genes given as human orthologs)
Source: Harmonizome dataset ENCODE Histone Modification Site Profiles
Set type: histone modification site profile
Association: gene-histone modification site profile associations by modification of histone near gene in cell line
Measurement: histone DNA-binding by ChIP-seq

Genes, continued:
GPAT3 GPATCH1 GPATCH11 GPATCH2 GPATCH2L GPATCH3 GPATCH4 GPATCH8 GPC5 GPD1L GPD2 GPER1 GPHA2 GPHN GPM6A GPN1 GPN2 GPN3 GPNMB GPR107 GPR108 GPR132 GPR137 GPR137B GPR137C
GPR141 GPR142 GPR146 GPR157 GPR160 GPR162 GPR174 GPR180 GPR3 GPR31 GPR34 GPR55 GPR65 GPR82 GPR84 GPRASP1 GPRASP2 GPRC5A GPS1 GPS2 GPSM1 GPSM2 GPSM3 GPT GPT2
GPX1 GPX3 GPX6 GRAMD1B GRAMD1C GRAMD2A GRAMD2B GRB14 GREB1L GRHL1 GRHL2 GRHL3 GRHPR GRID2IP GRIFIN GRIK4 GRIN1 GRINA GRIPAP1 GRK2 GRK4 GRK5 GRM4 GRM6 GRPEL1
GRWD1 GRXCR1 GRXCR2 GSAP GSDMA GSDMD GSK3A GSK3B GSKIP GSPT1 GSR GSS GSTA1 GSTA4 GSTM1 GSTM4 GSTM5 GSTO1 GSTO2 GSTP1 GSTT1 GSTZ1 GTF2A1 GTF2B GTF2F1
GTF2H2 GTF2H3 GTF2H4 GTF2H5 GTF2I GTF2IRD1 GTF2IRD2 GTF3A GTF3C1 GTF3C2 GTF3C5 GTF3C6 GTPBP1 GTPBP2 GTPBP3 GTPBP6 GTPBP8 GUCY1A1 GUCY2GP GUK1 GULOP GUSB GVINP1 GXYLT1 GYG1
GYPA GZF1 GZMA H1-0 H1-1 H1-10 H1-2 H1-3 H1-5 H1-6 H1-7 H1-8 H2AC1 H2AC11 H2AC12 H2AC13 H2AC14 H2AC15 H2AC21 H2AC25 H2AC6 H2AC8 H2AJ H2AZ1 H2AZ2
H2BC1 H2BC12 H2BC13 H2BC14 H2BC15 H2BC17 H2BC26 H2BC3 H2BC4 H2BC6 H2BC8 H2BP2 H3-3A H3-3B H3C1 H3C11 H3C2 H3C4 H4C11 H4C12 H4C14 H4C16 H4C3 H4C4 H4C6
H4C8 HAAO HABP4 HACD2 HACD3 HACD4 HACL1 HACL2 HADH HAGH HAGHL HAMP HAP1 HARBI1 HARS1 HARS2 HAS2 HASPIN HAT1 HAUS1 HAUS2 HAUS3 HAUS4 HAUS5 HAUS6
HAUS7 HAVCR1 HAVCR2 HBB HBE1 HBEGF HBQ1 HBS1L HCAR2 HCFC2 HCK HCN3 HCST HDAC1 HDAC10 HDAC11 HDAC2 HDAC3 HDAC5 HDDC2 HDDC3 HDGFL2 HDHD2 HDHD3 HDHD5
HDIP1 HEATR1 HEATR5A HEATR5B HEATR6 HEATR9 HEBP1 HECTD3 HECTD4 HECW1 HELB HELLS HELQ HELZ HELZ2 HEMGN HEMK2 HEPACAM HEPACAM2 HERC1 HERC2 HERPUD2 HES2 HES3 HES5
HES6 HES7 HEXB HEXD HEY2 HEYL HGFAC HGH1 HGS HGSNAT HHEX HHIP HHIPL1 HIBADH HIBCH HIC1 HIC2 HID1 HIF1A HIF1AN HIF3A HIGD1A HIGD1B HILPDA HINFP
HINT1 HINT2 HINT3 HIP1 HIP1R HIPK1 HJURP HK2 HLA-A HLA-DMB HLA-DOA HLA-DOB HLA-DQA1 HLA-E HLA-G HLCS HLTF HLX HMBS HMCN1 HMG20B HMGA1 HMGB1 HMGCL HMGCR
HMGCS2 HMGN1 HMGN2 HMGN3 HMGN5 HMGXB3 HMGXB4 HMOX1 HMOX2 HMX2 HNF1B HNRNPA0 HNRNPAB HNRNPC HNRNPD HNRNPF HNRNPK HNRNPLL HNRNPM HNRNPR HNRNPU HOMER3 HOMEZ HOOK2 HOOK3
HORMAD2 HOXA1 HOXA10 HOXA3 HOXA4 HOXA6 HOXB2 HOXB4 HOXB7 HOXB9 HOXC10 HOXC8 HOXD4 HP1BP3 HPCA HPCAL1 HPCAL4 HPD HPDL HPF1 HPGDS HPS1 HPS4 HPS6 HPSE2
HRAS HRC HRH4 HROB HS1BP3 HS2ST1 HS3ST1 HS3ST3B1 HS3ST6 HSBP1 HSCB HSD11B1 HSD11B2 HSD17B11 HSD17B12 HSD17B13 HSD17B14 HSD17B2 HSD17B4 HSD17B6 HSD17B7 HSD17B8 HSD3B7 HSDL1 HSDL2
HSF2 HSF2BP HSP90AB1 HSPA12B HSPA13 HSPA2 HSPA4 HSPA4L HSPA5 HSPA9 HSPB3 HSPB6 HSPB7 HSPB9 HSPG2 HTR2B HTR4 HTT HUS1B HYAL1 HYAL2 HYAL3 HYCC1 HYCC2 HYDIN
HYI HYLS1 HYPK IAH1 IARS1 IARS2 IBA57 IBTK ICAM1 ICAM2 ICAM4 ICAM5 ICE2 ICMT ICOSLG ID3 IDH1 IDH2 IDH3B IDI1 IDNK IDO1 IDS IDUA IER2
IER3 IER5 IER5L IFI16 IFI44 IFIH1 IFIT1 IFIT2 IFIT3 IFITM2 IFNA1 IFNA4 IFNAR2 IFNB1 IFNG IFNGR1 IFNGR2 IFNK IFNL2 IFNLR1 IFRD1 IFRD2 IFT122 IFT172 IFT22
IFT25 IFT38 IFT46 IFT52 IFT54 IFT56 IFT57 IFT70B IFT74 IFT80 IFT81 IFT88 IGBP1 IGDCC3 IGFALS IGFBP2 IGFBP4 IGFBP6 IGFBP7 IGFLR1 IGHMBP2 IGLL1 IGSF23 IGSF3 IGSF5
IGSF9 IGSF9B IK IKBIP IKBKB IKBKG IKZF4 IKZF5 IL11RA IL12A IL12B IL12RB1 IL12RB2 IL15 IL17D IL17RA IL17RB IL17RD IL18BP IL18R1 IL18RAP IL1B IL1R2 IL1RAP IL1RN
IL2 IL21 IL22RA2 IL23A IL25 IL27 IL27RA IL2RA IL2RB IL3 IL36A IL36G IL4R IL5RA IL6 IL6ST IL7R IL9R ILF2 ILF3 ILKAP IMMP1L IMMT IMP3 IMP4
IMPA1 IMPDH1 INAFM1 INCA1 INCENP ING1 ING3 ING4 ING5 INHBA INHBC INHBE INKA1 INKA2 INO80 INO80B INO80C INPP1 INPP4A INPP4B INPP5A INPP5D INPP5E INPP5F INPPL1
INSL5 INSL6 INSYN1 INSYN2B INTS1 INTS10 INTS11 INTS14 INTS15 INTS2 INTS3 INTS4 INTS5 INTS6L INTS9 INVS IP6K1 IPMK IPO11 IPO4 IPO5 IPO8 IPO9 IPPK IQCB1
IQCC IQCE IQCF3 IQCH IQCK IQGAP1 IQGAP2 IQSEC1 IRAG2 IRAK3 IRAK4 IREB2 IRF2 IRF2BP1 IRF4 IRF7 IRF9 ISCA1 ISCA2 ISG15 ISG20 ISLR ISLR2 ISOC2 IST1
ISYNA1 ITCH ITFG1 ITFG2 ITGA2B ITGA5 ITGA6 ITGA7 ITGAM ITGAV ITGAX ITGB1BP1 ITGB1BP2 ITGB2 ITGB3 ITGB3BP ITGB4 ITGB5 ITGB7 ITGBL1 ITIH1 ITIH3 ITIH4 ITIH5 ITM2B
ITM2C ITPA ITPK1 ITPKB ITPKC ITPR1 ITPR2 ITPR3 ITPRID2 ITPRIP ITPRIPL1 ITSN2 IVD IVL IWS1 IZUMO1R IZUMO4 JAGN1 JAK1 JAK2 JAKMIP2 JAML JAZF1 JKAMP JMJD4
JMJD7 JMJD8 JMY JOSD1 JOSD2 JPH1 JPT1 JPT2 JPX JRK JSRP1 JTB JUNB KANK2 KANSL1L KASH5 KAT14 KAT2A KAT5 KAT6A KAT6B KATNA1 KATNAL1 KATNAL2 KATNB1
KATNBL1 KATNIP KAZALD1 KAZN KBTBD11 KBTBD12 KBTBD2 KBTBD3 KBTBD4 KBTBD6 KBTBD7 KBTBD8 KCMF1 KCNA6 KCNA7 KCNAB3 KCNB1 KCNC3 KCND1 KCNE3 KCNG4 KCNH2 KCNH3 KCNH4 KCNJ1
KCNJ14 KCNK10 KCNK13 KCNK5 KCNK7 KCNMB3 KCNMB4 KCNN1 KCNQ5 KCNS1 KCNU1 KCTD10 KCTD12 KCTD13 KCTD2 KCTD20 KCTD21 KCTD6 KCTD7 KDM1A KDM1B KDM4A KDM4B KDM4D KDM6B
KDM7A KDM8 KDSR KEAP1 KGD4 KHDC3L KHK KHSRP KIAA0040 KIAA0319L KIAA0513 KIAA0753 KIAA0825 KIAA0930 KIAA1143 KIAA1191 KIAA1328 KIAA1755 KIAA2013 KICS2 KIDINS220 KIF14 KIF15 KIF16B KIF18A
KIF18B KIF19 KIF1B KIF1C KIF22 KIF24 KIF2A KIF2C KIF3A KIF3B KIF3C KIF4A KIF5A KIF5B KIF7 KIF9 KIFAP3 KIFBP KIFC1 KIFC2 KIFC3 KIRREL2 KISS1R KIT KIZ
KLC1 KLC2 KLC4 KLF1 KLF10 KLF11 KLF13 KLF2 KLF4 KLF6 KLF7 KLHDC1 KLHDC10 KLHDC2 KLHDC3 KLHDC4 KLHDC8B KLHDC9 KLHL10 KLHL11 KLHL12 KLHL17 KLHL18 KLHL2 KLHL20
KLHL21 KLHL24 KLHL25 KLHL26 KLHL27 KLHL30 KLHL35 KLHL36 KLHL38 KLHL41 KLHL42 KLHL6 KLHL7 KLHL8 KLK1 KLK10 KLK3 KLK4 KLK8 KLRB1 KLRD1 KLRG1 KMO KMT2A KMT2B
KMT2C KMT5A KMT5B KMT5C KNG1 KNOP1 KNSTRN KNTC1 KPNA2 KPNA3 KPNA4 KPNA6 KPTN KRABD3 KRAS KREMEN1 KREMEN2 KRI1 KRT1 KRT10 KRT14 KRT222 KRT25 KRT80 KRTAP10-7
KRTAP16-1 KRTCAP3 KRTDAP KSR1 KSR2 KTN1 KYAT1 KYNU L2HGDH L3HYPDH L3MBTL1 L3MBTL2 LACTB LACTB2 LAG3 LAIR1 LALBA LAMA3 LAMB3 LAMC1 LAMP1 LAMP2 LAMTOR1 LAMTOR2 LAMTOR4
LAMTOR5 LANCL1 LANCL2 LAP3 LAPTM4A LAPTM4B LARGE2 LARP4 LARP4B LARP7 LARS2 LAS1L LAT LAT2 LATS2 LBP LBX2 LCA5L LCLAT1 LCMT1 LCMT2 LCN12 LCORL LCP1 LDAH
LDB1 LDHA LDHD LDLR LDLRAD1 LDLRAD3 LDLRAD4 LDLRAP1 LEMD2 LEMD3 LENG1 LENG9 LEPROT LEPROTL1 LETM1 LETM2 LETMD1 LGALS12 LGALS8 LGALSL LGI1 LGI4 LGMN LGR4 LGR6
LHFPL4 LHFPL6 LHFPL7 LIAS LIAT1 LIG1 LIG4 LILRA5 LILRA6 LILRB3 LILRB4 LIMA1 LIMD1 LIMD2 LIMK1 LIMK2 LIMS1 LIN37 LIN52 LIN54 LINS1 LIPC LIPE LIPG LIPH
LIPT1 LIPT2 LITAF LIX1L LKAAEAR1 LLGL1 LLGL2 LMAN1 LMAN2 LMAN2L LMBR1L LMBRD1 LMBRD2 LMCD1 LMF1 LMF2 LMLN LMNA LMNB2 LMNTD2 LMO2 LMO4 LMO7 LMOD3 LNX1
LOC100129361 LOC100130705 LOC100505478 LOC100505767 LOC100506944 LOC102288414 LOC102723545 LOC648044 LOC81691 LONP1 LONP2 LONRF1 LOXL4 LPAR5 LPAR6 LPCAT3 LPCAT4 LPIN2 LPIN3 LPP LRATD2 LRBA LRCH1 LRCH3 LRCH4
LRFN4 LRGUK LRIF1 LRIG2 LRMDA LRP1 LRP10 LRP11 LRP8 LRPAP1 LRR1 LRRC14 LRRC15 LRRC20 LRRC24 LRRC25 LRRC27 LRRC28 LRRC32 LRRC39 LRRC3C LRRC42 LRRC43 LRRC45 LRRC46
LRRC47 LRRC49 LRRC56 LRRC58 LRRC61 LRRC63 LRRC73 LRRC8B LRRC8E LRRFIP2 LRRIQ3 LRRN4 LRSAM1 LRTOMT LSM11 LSM2 LSM3 LSM4 LSM7 LSMEM1 LSR LSS LTA4H LTB4R LTB4R2
LTBP4 LTC4S LTF LTN1 LTO1 LTV1 LUC7L LUC7L2 LUM LUZP1 LXN LY6D LY6G5B LY6K LY75 LY96 LYAR LYN LYNX1 LYPD6B LYPLA2 LYRM1 LYRM2 LYRM7 LYRM9
LYSET LYSMD1 LYSMD2 LYSMD3 LYSMD4 LYZ LYZL1 LZIC LZTFL1 LZTR1 LZTS2 LZTS3 MACF1 MACIR MACROD1 MAD2L1BP MAD2L2 MADCAM1 MADD MAF1 MAFF MAFK MAGEA4 MAGEB3 MAGED1
MAGED2 MAGEH1 MAGI2 MAGI3 MAGOH MAGOHB MAIP1 MAJIN MAK16 MALL MALT1 MAMDC2 MAMDC4 MAML1 MAMSTR MAN1A1 MAN1A2 MAN1B1 MAN1C1 MAN2B1 MAN2B2 MAN2C1 MANBAL MANF MAP10
MAP1LC3B MAP1S MAP2 MAP2K1 MAP2K2 MAP2K4 MAP2K5 MAP2K6 MAP2K7 MAP3K1 MAP3K10 MAP3K11 MAP3K13 MAP3K14 MAP3K2 MAP3K4 MAP3K5 MAP3K6 MAP3K9 MAP4 MAP4K3 MAP4K5 MAP6 MAP7D1 MAPDA
MAPK1 MAPK11 MAPK14 MAPK3 MAPK7 MAPK8 MAPK9 MAPKAPK2 MAPKAPK3 MAPKAPK5 MAPKBP1 MAPRE1 MAPRE2 MAPRE3 MAPT MARCHF2 MARCHF3 MARCHF9 MARCO MARK2 MARK3 MARK4 MARS1 MARS2 MARVELD3
MASP2 MAST2 MAST3 MAST4 MAT2A MATN1 MATN4 MAVS MAX MBD2 MBD4 MBD6 MBLAC2 MBNL2 MBOAT2 MBTPS1 MC3R MC5R MCAM MCAT MCCC1 MCCC2 MCEE MCEMP1 MCFD2
MCIDAS MCM10 MCM2 MCM3 MCM3AP MCM5 MCM6 MCM8 MCMBP MCOLN1 MCOLN3 MCRIP1 MCRIP2 MCRS1 MCTP2 MCU MCUB MCUR1 MDC1 MDFIC MDH1B MDN1 MDP1 ME2 ME3
MEA1 MEAF6 MEAK7 MECOM MECR MED1 MED10 MED11 MED12 MED13 MED15 MED16 MED17 MED18 MED19 MED20 MED21 MED23 MED24 MED25 MED27 MED28 MED29 MED30 MED31
MED4 MED6 MED7 MED8 MED9 MEF2A MEGF8 MEIG1 MEIOB MEIS3 MELTF MEMO1 MEN1 MEPCE METAP1 METAP1D METAP2 METRN METRNL METTL13 METTL15 METTL16 METTL17 METTL18 METTL22
METTL26 METTL3 METTL5 METTL9 MEX3A MEX3B MEX3D MFAP1 MFAP3L MFF MFGE8 MFN1 MFN2 MFNG MFSD1 MFSD11 MFSD12 MFSD2A MFSD8 MGAT1 MGAT5 MGMT MGRN1 MGST3 MIA2
MIB1 MIB2 MICAL3 MICALL1 MICOS10 MICOS13 MICU1 MICU2 MID1 MID2 MIDEAS MIEF1 MIEN1 MIER1 MIER2 MIER3 MIF MIGA2 MINDY1 MINDY2 MINK1 MINPP1 MIR10A MIR1199 MIR1249
MIR125A MIR129-1 MIR130B MIR132 MIR138-1 MIR138-2 MIR145 MIR146B MIR148A MIR148B MIR150 MIR152 MIR155 MIR16-2 MIR182 MIR187 MIR195 MIR199B MIR200A MIR200B MIR203A MIR208B MIR210 MIR212 MIR214
MIR216B MIR218-2 MIR219A1 MIR22 MIR23A MIR24-2 MIR26B MIR27A MIR29C MIR301A MIR301B MIR3064 MIR3065 MIR324 MIR338 MIR345 MIR374C MIR421 MIR423 MIR429 MIR449C MIR484 MIR491 MIR497 MIR499A
MIR568 MIR574 MIR599 MIR744 MIR759 MIR760 MIR761 MIR762 MIR875 MIR9-2 MIR99B MIRLET7D MIRLET7E MIS18A MISO1 MITF MKLN1 MKNK1 MKRN1 MKRN2 MLANA MLF2 MLH3 MLIP MLKL
MLLT10 MLLT6 MLST8 MLX MLYCD MMAB MMACHC MMADHC MMGT1 MMP11 MMP23B MMP27 MMP28 MMP8 MMS19 MMS22L MMUT MND1 MNDA MNS1 MOAP1 MOB1B MOB2 MOB3B MOB3C
MOB4 MOCOS MOCS2 MOCS3 MOG MOK MON1A MON1B MORC3 MORF4L1 MORF4L2 MORN1 MORN3 MORN4 MOSMO MOSPD2 MOSPD3 MPC1 MPC2 MPDZ MPHOSPH10 MPHOSPH8 MPHOSPH9 MPI MPLKIP
MPND MPP2 MPP4 MPRIP MPST MPV17 MPV17L2 MPZ MPZL1 MPZL3 MR1 MRC1 MRC2 MRFAP1 MRGBP MRGPRE MRI1 MRM2 MRNIP MROH1 MROH8 MRPL10 MRPL11 MRPL12 MRPL14
MRPL15 MRPL17 MRPL2 MRPL20 MRPL21 MRPL22 MRPL23 MRPL24 MRPL27 MRPL28 MRPL3 MRPL32 MRPL33 MRPL34 MRPL35 MRPL36 MRPL37 MRPL39 MRPL4 MRPL41 MRPL42 MRPL45 MRPL46 MRPL47 MRPL48
MRPL51 MRPL52 MRPL53 MRPL54 MRPL55 MRPL58 MRPL9 MRPS11 MRPS12 MRPS14 MRPS15 MRPS16 MRPS17 MRPS18A MRPS18C MRPS2 MRPS21 MRPS22 MRPS23 MRPS24 MRPS26 MRPS28 MRPS31 MRPS33 MRPS6
MRPS9 MRRF MRTFA MRTFB MRTO4 MS4A15 MS4A18 MS4A6A MS4A7 MSANTD1 MSANTD2 MSGN1 MSH2 MSH4 MSH5 MSH6 MSI1 MSI2 MSL2 MSL3B MSMO1 MSN MSRB1 MSRB2 MSS51
MST1 MST1R MSTO1 MT3 MTA1 MTA3 MTARC1 MTARC2 MTCH1 MTCH2 MTCL2 MTERF1 MTERF2 MTERF3 MTERF4 MTF1 MTF2 MTFMT MTFP1 MTFR1 MTFR1L MTFR2 MTG1 MTG2 MTHFD1
MTHFD1L MTHFD2 MTHFR MTHFSD MTIF2 MTIF3 MTMR10 MTMR11 MTMR12 MTMR2 MTMR3 MTMR9 MTOR MTPAP MTPN MTREX MTRF1 MTRF1L MTRFR MTRR MTSS1 MTTP MTX1 MTX2 MTX3
MUC20 MUL1 MUM1 MUS81 MUTYH MVB12A MVB12B MVK MVP MX1 MX2 MXD1 MXD3 MXD4 MXI1 MXRA8 MYADML2 MYB MYBL1 MYBL2 MYBPC2 MYBPH MYBPHL MYCBP MYCBP2
MYCBPAP MYCL MYDGF MYG1 MYH10 MYH13 MYH2 MYH6 MYL11 MYL12A MYL6 MYL6B MYL7 MYLK3 MYO18A MYO19 MYO1D MYO1F MYO1H MYO3B MYO5A MYO6 MYO7A MYO9A MYOC
MYOCD MYOZ1 MYPOP MYSM1 MYZAP MZB1 MZF1 MZT2A NAA25 NAA30 NAA35 NAA38 NAA40 NAA80 NAAA NAALAD2 NAB1 NABP1 NACA NACAD NACC1 NACC2 NADK2 NADSYN1 NAE1
NAGA NAGK NAGLU NAIP NALCN NAMPT NANP NANS NAP1L1 NAP1L4 NAPEPLD NAPG NAPSA NARF NARS1 NARS2 NASP NAT10 NAT14 NAT2 NAT8 NAT9 NATD1 NAXD NAXE
NBAS NBEAL1 NBEAL2 NBN NCAPH2 NCBP3 NCCRP1 NCEH1 NCF2 NCK1 NCK2 NCKAP1 NCKAP1L NCKAP5L NCKIPSD NCOA1 NCOA3 NCOA4 NCOA7 NCOR1 NCOR2 NDC80 NDE1 NDEL1 NDRG1
NDRG3 NDRG4 NDST1 NDST2 NDUFA1 NDUFA10 NDUFA11 NDUFA12 NDUFA13 NDUFA2 NDUFA3 NDUFA6 NDUFA9 NDUFAB1 NDUFAF1 NDUFAF2 NDUFAF5 NDUFAF6 NDUFAF7 NDUFB10 NDUFB11 NDUFB2 NDUFB3 NDUFB4 NDUFB5
NDUFB6 NDUFB7 NDUFB8 NDUFC1 NDUFC2 NDUFS1 NDUFS3 NDUFS4 NDUFS5 NDUFS6 NDUFS7 NDUFS8 NDUFV1 NDUFV2 NDUFV3 NECAB2 NECAB3 NECAP2 NECTIN1 NECTIN2 NEDD1 NEDD4L NEFM NEIL2 NEIL3
NEK1 NEK11 NEK3 NEK4 NEK8 NELFA NELFB NELFCD NELFE NEMP1 NES NEU1 NEU3 NEURL1 NEURL2 NEURL3 NEURL4 NEUROD4 NEUROD6 NEUROG1 NEUROG3 NF1 NF2 NFAM1 NFATC2
NFATC2IP NFE2L3 NFIC NFKB1 NFKB2 NFKBIL1 NFKBIZ NFRKB NFS1 NFU1 NFX1 NFYB NGFR NGLY1 NGRN NHEJ1 NHERF2 NHERF4 NHLRC4 NHSL3 NIBAN1 NIBAN2 NICN1 NID2 NIF3L1
NIFK NIN NINJ1 NINL NIPA1 NIPA2 NIPAL1 NIPSNAP1 NIPSNAP2 NISCH NIT1 NIT2 NKAIN1 NKAIN3 NKAPD1 NKAPL NKG7 NKIRAS1 NKIRAS2 NKTR NKX1-2 NKX2-5 NKX2-6 NLE1 NLGN2
NLK NLN NLRP1 NLRP3 NLRX1 NMB NME1 NME3 NME6 NME7 NMI NMNAT1 NMRAL1 NMRK1 NMRK2 NMT2 NMUR1 NNT NOAZFP NOC4L NOCT NOD1 NOL10 NOL11 NOL4L
NOL6 NOL7 NOL9 NOLC1 NOM1 NOMO1 NOP14 NOP2 NOP56 NOP58 NOP9 NOPCHAP1 NOS1 NOS2 NOSIP NOTCH1 NOTCH2 NOTCH3 NOTUM NOX1 NOXA1 NOXRED1 NPB NPC2 NPEPL1
NPEPPS NPFF NPHP1 NPHP3 NPHS2 NPM1 NPM3 NPPB NPPC NPRL2 NPSR1 NPTN NPTX1 NPY4R NQO1 NQO2 NR0B2 NR1D1 NR1D2 NR1H2 NR1I2 NR2C1 NR2C2 NR2C2AP NR2F6
NR4A1 NR4A2 NR6A1 NRAP NRAS NRBF2 NRBP1 NRBP2 NRCAM NRDC NRDE2 NRGN NRL NRM NRP2 NRROS NRTN NRXN2 NSD2 NSF NSFL1C NSG2 NSL1 NSMAF NSMCE1
NSMCE4A NSMF NSRP1 NSUN2 NSUN3 NSUN5 NT5C NT5C3A NT5C3B NT5DC1 NT5DC3 NTAN1 NTAQ1 NTF4 NTHL1 NTMT1 NTN1 NTN5 NTNG2 NTPCR NTSR1 NUAK1 NUBP1 NUBPL NUCB2
NUCKS1 NUDCD3 NUDT1 NUDT14 NUDT16 NUDT16L1 NUDT17 NUDT18 NUDT19 NUDT2 NUDT22 NUDT3 NUDT4 NUDT6 NUDT7 NUDT8 NUDT9 NUF2 NUFIP2 NUMB NUMBL NUP107 NUP133 NUP153 NUP155
NUP160 NUP188 NUP210 NUP214 NUP35 NUP37 NUP42 NUP43 NUP54 NUP58 NUP85 NUP93 NUPR2 NUS1 NUSAP1 NXF1 NXN NXNL2 NXPE2 NXPH3 NXPH4 NXT1 NYAP1 NYNRIN OAS2
OAS3 OASL OAT OAZ2 OBI1 OBP2A OCEL1 OCIAD1 OCLN OCRL ODAD3 ODAD4 ODAPH ODC1 ODF1 ODF2 ODF2L OFD1 OGDH OGDHL OGFOD1 OGFOD2 OGFOD3 OGG1 OIP5
OLA1 OLFM2 OLFM4 OLFML2B OMG OOSP1 OOSP2 OPA1 OPALIN OPN3 OPN4 OPTC OPTN OR10G2 OR10G9 OR1M1 OR2A12 OR2AT4 OR2V1 OR4E2 OR52A1 OR52I2 OR6B3 OR6K2 OR6K6
OR8G2P OR9Q1 ORAI1 ORAI2 ORC5 ORM1 ORM2 ORMDL2 OS9 OSBPL11 OSBPL1A OSBPL2 OSBPL3 OSBPL7 OSBPL9 OSCAR OSCP1 OSER1 OSGEP OSGEPL1 OSGIN1 OSGIN2 OSMR OSR1 OST4
OSTC OSTF1 OTC OTOGL OTOL1 OTOP2 OTOS OTUD1 OTUD3 OTUD4 OTULINL OVCA2 OVGP1 OXCT1 OXLD1 OXNAD1 OXSM OXSR1 OXT P2RX4 P2RX5 P2RX7 P2RY12 P2RY13 P2RY14
P2RY2 P2RY6 P3H1 P4HA1 P4HA2 P4HA3 P4HB P4HTM PA2G4 PABIR1 PABPC1 PABPC4 PABPN1 PACC1 PACRGL PACS2 PACSIN1 PACSIN2 PACSIN3 PADI2 PADI6 PAF1 PAFAH1B1 PAFAH1B2 PAFAH1B3
PAFAH2 PAGR1 PAIP2 PAIP2B PAK1 PAK1IP1 PAK2 PAK4 PALB2 PALD1 PALM PALM2AKAP2 PALS1 PAM16 PAMR1 PAN3 PANK1 PANK2 PANK3 PANX1 PANX3 PAPLN PAPOLA PAPOLG PAPSS1
PAPSS2 PAQR3 PAQR4 PAQR5 PAQR7 PAQR8 PARD3B PARD6A PARD6B PARG PARK7 PARL PARM1 PARN PARP1 PARP10 PARP11 PARP14 PARP16 PARP2 PARP3 PARP6 PARP9 PARPBP PARS2
PARVB PARVG PASK PATL1 PATL2 PATZ1 PAX2 PAXBP1 PAXX PBK PBX2 PBX3 PBXIP1 PC PCBD1 PCBD2 PCCB PCDH12 PCDHGA1 PCDHGA6 PCDHGB3 PCDHGC4 PCDHGC5 PCF11 PCGF1
PCGF2 PCGF3 PCGF5 PCGF6 PCID2 PCIF1 PCK1 PCK2 PCMT1 PCMTD1 PCMTD2 PCNA PCNT PCNX3 PCNX4 PCOLCE PCP4 PCSK1 PCSK4 PCSK7 PCYOX1 PCYOX1L PCYT1A PCYT2 PDCD1
PDCD10 PDCD5 PDCD6 PDCD6IP PDCL PDCL3 PDE2A PDE3B PDE4C PDE6B PDE6C PDE6D PDE6G PDE9A PDF PDGFRB PDIA3 PDIA4 PDIA6 PDIK1L PDILT PDK1 PDK2 PDK3 PDLIM2
PDLIM4 PDLIM5 PDLIM7 PDP1 PDP2 PDPK1 PDPR PDS5A PDSS1 PDSS2 PDZD11 PDZD8 PDZD9 PEA15 PEBP1 PECAM1 PECR PEDS1 PEF1 PELI1 PELI3 PELO PELP1 PEPD PER3
PES1 PET100 PET117 PEX1 PEX10 PEX11A PEX11G PEX16 PEX19 PEX26 PEX3 PEX5 PEX6 PEX7 PF4 PFAS PFDN1 PFDN2 PFDN5 PFDN6 PFKFB1 PFKFB3 PFN2 PGAM5 PGAP1
PGAP2 PGAP3 PGAP6 PGBD1 PGBD5 PGF PGLYRP1 PGLYRP2 PGM1 PGM2L1 PGM3 PGP PGPEP1L PGRMC1 PGS1 PHACTR2 PHACTR4 PHAF1 PHB1 PHC1 PHC3 PHETA1 PHF1 PHF10 PHF11
PHF13 PHF14 PHF19 PHF20 PHF21B PHF23 PHF7 PHF8 PHGDH PHIP PHKA1 PHKA2 PHKB PHKG2 PHLDB1 PHLDB3 PHLPP1 PHOSPHO1 PHOSPHO2 PHPT1 PHRF1 PHYH PHYHD1 PHYHIP PI16
PI4K2B PI4KB PIAS4 PIBF1 PICALM PICK1 PIDD1 PIERCE1 PIERCE2 PIEZO1 PIGA PIGB PIGC PIGF PIGG PIGH PIGK PIGM PIGO PIGQ PIGR PIGS PIGT PIGU PIGW
PIGX PIGY PIH1D1 PIH1D2 PIK3AP1 PIK3C2A PIK3C2B PIK3C3 PIK3CA PIK3CB PIK3CD PIK3R1 PIK3R2 PIK3R3 PIK3R4 PIK3R5 PIKFYVE PILRA PILRB PIM3 PIN4 PINK1 PINLYP PINX1 PIP4K2A
PIP4K2B PIP4K2C PIP4P2 PIP5K1B PIP5KL1 PIR PIRT PITHD1 PITPNA PITPNC1 PITPNM1 PITRM1 PITX3 PIWIL4 PJA2 PKD1 PKD1L3 PKD2L2 PKDCC PKIB PKIG PKM PKMYT1 PKN1 PKN3
PKNOX1 PKP1 PKP2 PKP3 PLA1A PLA2G12A PLA2G15 PLA2G1B PLA2G3 PLA2G4B PLA2G7 PLA2R1 PLAA PLAC1 PLAG1 PLAUR PLB1 PLCB2 PLCB3 PLCD1 PLCG1 PLCH2 PLCL2 PLCXD1 PLD2
PLD3 PLD4 PLEKHA1 PLEKHA6 PLEKHA8 PLEKHB1 PLEKHB2 PLEKHF1 PLEKHG2 PLEKHG3 PLEKHH1 PLEKHH2 PLEKHH3 PLEKHM1 PLEKHM2 PLEKHM3 PLEKHN1 PLEKHO1 PLET1 PLGRKT PLIN2 PLK3 PLK4 PLLP PLOD1
PLOD3 PLPBP PLPP1 PLPP2 PLPP5 PLPP6 PLPP7 PLRG1 PLSCR3 PLSCR4 PLTP PLXNA1 PLXNA3 PLXNB2 PMEL PMEPA1 PMF1 PMFBP1 PML PMM1 PMPCA PMPCB PMVK PNCK PNISR
PNKP PNLIPRP1 PNLIPRP2 PNN PNP PNPLA2 PNPLA3 PNPLA6 PNPLA7 PNRC1 POC1A POC5 PODNL1 POFUT2 POFUT4 POGK POGLUT1 POGLUT2 POGZ POLA2 POLB POLD2 POLD4 POLE POLE2
POLE4 POLL POLM POLN POLQ POLR1C POLR1F POLR1G POLR1H POLR1HASP POLR2D POLR2E POLR2F POLR2G POLR2H POLR2I POLR2J POLR2K POLR2L POLR2M POLR3A POLR3B POLR3C POLR3D POLR3E
POLR3F POLR3G POLR3GL POLR3K POLRMT POM121 POMK POMP POMT1 POMT2 PON2 POP4 POP5 POP7 POR POT1 POU2AF1 POU2F2 POU2F3 POU4F1 POU5F1 POU5F2 PPA1 PPA2 PPAN
PPARA PPARD PPARGC1B PPCDC PPCS PPFIA1 PPFIA3 PPFIA4 PPFIBP1 PPFIBP2 PPIB PPIC PPID PPIF PPIG PPIH PPIL2 PPIL3 PPIL4 PPIL6 PPL PPM1B PPM1D PPM1E PPM1J
PPM1L PPM1M PPOX PPP1CC PPP1R11 PPP1R12B PPP1R13B PPP1R13L PPP1R14B PPP1R16A PPP1R16B PPP1R1C PPP1R2 PPP1R21 PPP1R27 PPP1R35 PPP1R36 PPP1R37 PPP1R3E PPP1R3G PPP1R7 PPP1R8 PPP2CA PPP2CB PPP2R1B
PPP2R2A PPP2R2D PPP2R5B PPP2R5C PPP2R5D PPP3CB PPP3CC PPP3R1 PPP4R1 PPP4R3A PPP4R4 PPP6C PPP6R2 PPRC1 PPT1 PPTC7 PPWD1 PPY PQBP1 PRADC1 PRAF2 PRAG1 PRAM1 PRAMEF8 PRC1
PRCC PRDM1 PRDM10 PRDM2 PRDM4 PRDM8 PRDM9 PRDX1 PRDX2 PRDX5 PRDX6 PREB PRELID2 PRELID3A PRELID3B PREP PREPL PRF1 PRG2 PRG3 PRICKLE3 PRIM1 PRIM2 PRIMPOL PRKAA1
PRKAB1 PRKAB2 PRKACA PRKACB PRKAG2 PRKAG3 PRKAR1A PRKAR2A PRKAR2B PRKCA PRKCB PRKCH PRKCQ PRKCSH PRKRA PRKRIP1 PRM2 PRMT2 PRMT2IP PRMT3 PRMT5 PRMT6 PRMT7 PRMT9 PRND
PRNP PROCA1 PROCR PRODH PROP1 PROS1 PROX1 PRP4K PRPF19 PRPF3 PRPF31 PRPF38B PRPF40B PRPF6 PRPF8 PRPSAP1 PRPSAP2 PRR13 PRR14 PRR14L PRR29 PRR5 PRR7 PRRC2A PRRC2B
PRRG2 PRRT2 PRRX1 PRSS12 PRSS16 PRSS22 PRSS41 PRSS43P PRSS45P PRSS50 PRSS56 PRSS57 PRSS58 PRSS8 PRTN3 PRUNE1 PRX PRXL2A PRXL2B PRXL2C PSAP PSAPL1 PSAT1 PSCA PSD
PSEN1 PSEN2 PSENEN PSMA2 PSMA3 PSMA5 PSMA6 PSMA7 PSMB10 PSMB3 PSMB4 PSMB6 PSMB7 PSMC1 PSMC3 PSMC4 PSMD1 PSMD10 PSMD11 PSMD12 PSMD13 PSMD2 PSMD3 PSMD4 PSMD5
PSMD6 PSMD8 PSMD9 PSME1 PSME3 PSME3IP1 PSME4 PSMF1 PSMG1 PSMG4 PSPC1 PSPH PSPN PSRC1 PSTK PSTPIP1 PSTPIP2 PTAFR PTBP3 PTCD1 PTCRA PTDSS1 PTDSS2 PTER PTGER1
PTGER3 PTGER4 PTGES2 PTGES3 PTGES3L PTGR2 PTGR3 PTGS1 PTGS2 PTH2 PTK2 PTK2B PTK6 PTK7 PTMS PTOV1 PTP4A1 PTP4A3 PTPA PTPN12 PTPN13 PTPN14 PTPN18 PTPN2 PTPN21
PTPN3 PTPN4 PTPN9 PTPRA PTPRS PTPRU PTRH1 PTRHD1 PTS PTTG1 PTTG1IP PUF60 PUM2 PURA PURB PURG PUS1 PUS7 PUS7L PUSL1 PVALB PVR PVT1 PWP2 PWWP2A
PWWP2B PXK PXMP2 PXMP4 PXYLP1 PYCARD PYCR1 PYCR2 PYCR3 PYGB PYGM PYGO2 PYHIN1 PYM1 PYROXD1 PYROXD2 PYURF QARS QDPR QPCTL QRFP QRFPR QRICH1 QSOX1 QSOX2
